Organism: Rattus norvegicus
Source: Rat Genome Database disease ontology annotations
Evidence codes: ISO sequence orthology

Genes annotated directly (1):
- Scn5a (sodium voltage-gated channel alpha subunit 5): ISO from ClinVar PMID:11234013

Disease: Cardiac Conduction Defect, Nonprogressive
Identifier: DOID:9006508
Parent terms: is a Cardiac Arrhythmias
